Organism: Mus musculus
Source: miEAA, GO Annotations indirect mature

microRNAs (32):
- mmu-miR-292a-5p
- mmu-miR-3092-3p
- mmu-miR-1896
- mmu-miR-298-5p
- mmu-miR-546
- mmu-miR-1946a
- mmu-miR-709
- mmu-miR-339-5p
- mmu-miR-24-3p
- mmu-miR-323-5p
- mmu-miR-3106-5p
- mmu-miR-9-5p
- mmu-miR-10a-5p
- mmu-miR-374b-5p
- mmu-miR-340-5p
- mmu-miR-706
- mmu-miR-17-5p
- mmu-miR-3080-3p
- mmu-miR-590-3p
- mmu-miR-1946b
- mmu-miR-511-5p
- mmu-miR-1199-5p
- mmu-miR-10b-5p
- mmu-miR-335-3p
- mmu-miR-290a-5p
- mmu-miR-129-2-3p
- mmu-miR-532-5p
- mmu-miR-338-5p
- mmu-miR-3085-3p
- mmu-miR-129-1-3p
- mmu-miR-3064-5p
- mmu-miR-3102-5p

microRNA set: acetylgalactosaminyltransferase activity (GO:0008376)
